Disease: immunodeficiency 31B
Species: Xenopus laevis
Database: Alliance of Genome Resources disease annotations
Description: A primary immunodeficiency disease characterized by impaired cellular responses to interferons A, B, and G resulting increased susceptibility to mycobacteria, Salmonella, and viruses that has material basis in homozygous or compound heterozygous mutation in the STAT1 gene on chromosome 2q32.2.
Identifier: DOID:0111944
Synonyms: IMD31B; IMMUNODEFICIENCY 31B, MYCOBACTERIAL AND VIRAL INFECTIONS, AUTOSOMAL RECESSIVE; predisposition to severe viral infection due to STAT1 deficiency; STAT1 deficiency, autosomal recessive; susceptibility to viral and mycobacterial infections due to STAT1 deficiency
Parent terms: is a autosomal recessive disease; is a primary immunodeficiency disease; is a Mycobacterium Infections; is a viral infectious disease
Evidence codes: IEA electronic annotation

Associated genes (2):
- stat1.L (signal transducer and activator of transcription 1 L homeolog): implicated via orthology, IEA based on STAT1 (Hsa)
- stat1.S (signal transducer and activator of transcription 1 S homeolog): implicated via orthology, IEA based on STAT1 (Hsa)
